Curated Gene Ontology annotations of one organism
Evidence codes: EXP inferred from experiment; IDA direct assay; TAS traceable author statement

acetylesterase activity (molecular function, GO:0008126)
- aes1 (Acetylesterase): enables, EXP PMID:24140638

hydrolase activity, hydrolyzing O-glycosyl compounds (molecular function, GO:0004553)
- P83692 (Arabinogalactan endo-beta-1,4-galactanase): enables, IDA PMID:12761390

inositol hexakisphosphate 3-phosphatase activity (molecular function, GO:0016158)
- PHYA (Phytase A): enables, EXP PMID:9025298; enables, EXP PMID:9925555

polysaccharide binding (molecular function, GO:0030247)
- P83692: enables, IDA PMID:12761390

cell wall macromolecule catabolic process (biological process, GO:0016998)
- P83692: involved in, TAS PMID:12761390

Organism: Thermothelomyces thermophilus
